Transcription factor: MEN1 (menin 1)
Species: Homo sapiens
Database: TransmiR v3, ChIP-seq

Level 1: binding at a predicted promoter (206):
hsa-let-7i, hsa-mir-101-1, hsa-mir-10392, hsa-mir-10393, hsa-mir-10395, hsa-mir-10396a, hsa-mir-10397, hsa-mir-10398, hsa-mir-10399, hsa-mir-10401, hsa-mir-107, hsa-mir-10a, hsa-mir-1182, hsa-mir-1183, hsa-mir-1199, hsa-mir-12119, hsa-mir-12127, hsa-mir-12130, hsa-mir-12136, hsa-mir-1233-1, hsa-mir-1256, hsa-mir-1260b, hsa-mir-1267, hsa-mir-1271, hsa-mir-1273h,
hsa-mir-128-1, hsa-mir-1282, hsa-mir-1284, hsa-mir-1288, hsa-mir-1302-10, hsa-mir-1302-2, hsa-mir-1302-3, hsa-mir-1302-9, hsa-mir-1303, hsa-mir-1306, hsa-mir-130b, hsa-mir-1322, hsa-mir-1343, hsa-mir-1469, hsa-mir-146b, hsa-mir-151a, hsa-mir-1538, hsa-mir-15b, hsa-mir-16-2, hsa-mir-1843, hsa-mir-185, hsa-mir-197, hsa-mir-2110, hsa-mir-219a-1, hsa-mir-23a,
hsa-mir-24-2, hsa-mir-26a-2, hsa-mir-27a, hsa-mir-301b, hsa-mir-3125, hsa-mir-3132, hsa-mir-3133, hsa-mir-3134, hsa-mir-3143, hsa-mir-3173, hsa-mir-3180-1, hsa-mir-3180-2, hsa-mir-3180-3, hsa-mir-3188, hsa-mir-3190, hsa-mir-3199-1, hsa-mir-3199-2, hsa-mir-320a, hsa-mir-326, hsa-mir-339, hsa-mir-33b, hsa-mir-342, hsa-mir-3610, hsa-mir-3618, hsa-mir-3648-1,
hsa-mir-3648-2, hsa-mir-3655, hsa-mir-3657, hsa-mir-3661, hsa-mir-3667, hsa-mir-3671, hsa-mir-3678, hsa-mir-3714, hsa-mir-383, hsa-mir-3908, hsa-mir-3921, hsa-mir-3936, hsa-mir-3939, hsa-mir-3975, hsa-mir-4292, hsa-mir-4295, hsa-mir-4296, hsa-mir-4442, hsa-mir-4458, hsa-mir-4508, hsa-mir-4515, hsa-mir-4522, hsa-mir-4633, hsa-mir-4638, hsa-mir-4642,
hsa-mir-4653, hsa-mir-4659a, hsa-mir-4660, hsa-mir-4676, hsa-mir-4677, hsa-mir-4678, hsa-mir-4687, hsa-mir-4690, hsa-mir-4700, hsa-mir-4740, hsa-mir-4741, hsa-mir-4746, hsa-mir-4750, hsa-mir-4753, hsa-mir-4757, hsa-mir-4762, hsa-mir-4771-2, hsa-mir-4786, hsa-mir-4797, hsa-mir-4800, hsa-mir-4999, hsa-mir-5188, hsa-mir-548aq, hsa-mir-548as, hsa-mir-548ax,
hsa-mir-548c, hsa-mir-548h-3, hsa-mir-548j, hsa-mir-548k, hsa-mir-548n, hsa-mir-548o-2, hsa-mir-548t, hsa-mir-555, hsa-mir-559, hsa-mir-563, hsa-mir-564, hsa-mir-5690, hsa-mir-5692c-2, hsa-mir-5693, hsa-mir-5696, hsa-mir-5703, hsa-mir-576, hsa-mir-579, hsa-mir-597, hsa-mir-6073, hsa-mir-6124, hsa-mir-613, hsa-mir-6132, hsa-mir-620, hsa-mir-621,
hsa-mir-626, hsa-mir-627, hsa-mir-634, hsa-mir-639, hsa-mir-640, hsa-mir-643, hsa-mir-644a, hsa-mir-6504, hsa-mir-651, hsa-mir-6511a-2, hsa-mir-6516, hsa-mir-664b, hsa-mir-671, hsa-mir-6724-1, hsa-mir-6724-3, hsa-mir-6730, hsa-mir-6740, hsa-mir-6742, hsa-mir-6755, hsa-mir-6770-2, hsa-mir-6777, hsa-mir-6780b, hsa-mir-6782, hsa-mir-6802, hsa-mir-6803,
hsa-mir-6804, hsa-mir-6810, hsa-mir-6815, hsa-mir-6821, hsa-mir-6825, hsa-mir-6832, hsa-mir-6833, hsa-mir-6837, hsa-mir-6842, hsa-mir-6856, hsa-mir-6859-2, hsa-mir-6859-4, hsa-mir-6861, hsa-mir-6877, hsa-mir-6883, hsa-mir-6894, hsa-mir-6895, hsa-mir-7107, hsa-mir-7161, hsa-mir-744, hsa-mir-766, hsa-mir-7854, hsa-mir-7976, hsa-mir-8055, hsa-mir-8063,
hsa-mir-8072, hsa-mir-8075, hsa-mir-8077, hsa-mir-8078, hsa-mir-9898, hsa-mir-9903

Level 2: binding at a promoter supported by high-throughput data (251):
hsa-mir-3613, hsa-mir-6513, hsa-mir-320b-2, hsa-mir-933, hsa-mir-5091, hsa-mir-3688-2, hsa-let-7f-1, hsa-mir-6070, hsa-mir-1244-1, hsa-mir-6785, hsa-mir-628, hsa-mir-101-2, hsa-mir-550a-2, hsa-mir-5585, hsa-mir-19a, hsa-mir-3653, hsa-mir-3912, hsa-mir-548b, hsa-mir-6506, hsa-mir-4503, hsa-mir-6805, hsa-mir-3940, hsa-mir-590, hsa-mir-593, hsa-mir-943,
hsa-mir-4511, hsa-mir-625, hsa-mir-4749, hsa-mir-491, hsa-mir-4644, hsa-mir-2909, hsa-mir-4666a, hsa-mir-3176, hsa-mir-5090, hsa-mir-6819, hsa-mir-6733, hsa-mir-3146, hsa-mir-1291, hsa-mir-6831, hsa-mir-1302-4, hsa-mir-6799, hsa-let-7a-1, hsa-mir-17, hsa-mir-4438, hsa-mir-6761, hsa-mir-6848, hsa-mir-6723, hsa-mir-4751, hsa-mir-612, hsa-mir-3162,
hsa-mir-4745, hsa-mir-4721, hsa-mir-558, hsa-mir-6776, hsa-mir-3680-1, hsa-mir-6783, hsa-mir-7705, hsa-mir-1292, hsa-mir-5089, hsa-mir-1914, hsa-mir-3115, hsa-mir-6878, hsa-mir-16-1, hsa-mir-19b-1, hsa-mir-5006, hsa-mir-3193, hsa-mir-4723, hsa-mir-4485, hsa-mir-30b, hsa-mir-3620, hsa-mir-3917, hsa-mir-1281, hsa-mir-30d, hsa-mir-378j, hsa-mir-5695,
hsa-mir-6859-1, hsa-mir-4448, hsa-mir-1248, hsa-mir-1255a, hsa-mir-6762, hsa-mir-3944, hsa-mir-4306, hsa-mir-937, hsa-mir-630, hsa-mir-7111, hsa-mir-5088, hsa-mir-3177, hsa-mir-553, hsa-mir-4498, hsa-mir-4470, hsa-mir-1296, hsa-mir-7855, hsa-mir-3192, hsa-mir-3153, hsa-mir-3181, hsa-mir-6822, hsa-mir-15a, hsa-mir-1285-1, hsa-mir-6818, hsa-mir-8066,
hsa-mir-4657, hsa-mir-6806, hsa-mir-548l, hsa-mir-1304, hsa-mir-4504, hsa-mir-6807, hsa-mir-6729, hsa-mir-30e, hsa-mir-6874, hsa-mir-5582, hsa-mir-3121, hsa-mir-6758, hsa-mir-18a, hsa-mir-4315-2, hsa-mir-6834, hsa-mir-4761, hsa-mir-940, hsa-mir-4742, hsa-mir-6741, hsa-mir-3140, hsa-mir-20a, hsa-mir-647, hsa-mir-6847, hsa-mir-6508, hsa-mir-5000,
hsa-mir-6835, hsa-mir-548ac, hsa-mir-425, hsa-mir-3607, hsa-mir-6862-1, hsa-mir-1226, hsa-mir-6801, hsa-mir-5047, hsa-mir-4655, hsa-mir-3651, hsa-mir-6840, hsa-mir-6791, hsa-mir-6732, hsa-mir-4449, hsa-mir-6514, hsa-mir-761, hsa-mir-30c-1, hsa-mir-6735, hsa-mir-6502, hsa-mir-1539, hsa-mir-6866, hsa-mir-4720, hsa-mir-7974, hsa-mir-3654, hsa-mir-6839,
hsa-mir-581, hsa-mir-6775, hsa-mir-6859-3, hsa-mir-4534, hsa-mir-3130-2, hsa-mir-4434, hsa-mir-4744, hsa-mir-3064, hsa-mir-548a-3, hsa-mir-4315-1, hsa-mir-4453, hsa-mir-548d-1, hsa-mir-3680-2, hsa-mir-484, hsa-mir-5706, hsa-mir-1909, hsa-mir-324, hsa-mir-1238, hsa-mir-562, hsa-mir-6511a-1, hsa-mir-6512, hsa-mir-4706, hsa-mir-6748, hsa-mir-6820, hsa-mir-4748,
hsa-mir-4639, hsa-mir-4467, hsa-mir-6889, hsa-mir-4440, hsa-mir-7-1, hsa-mir-3909, hsa-mir-6515, hsa-mir-4738, hsa-mir-548am, hsa-mir-6751, hsa-mir-6770-3, hsa-mir-3677, hsa-mir-4782, hsa-mir-632, hsa-mir-486-1, hsa-mir-6766, hsa-mir-6743, hsa-mir-103a-1, hsa-mir-22, hsa-mir-636, hsa-mir-5587, hsa-mir-4459, hsa-mir-4523, hsa-mir-1178, hsa-mir-6721,
hsa-mir-33a, hsa-mir-6125, hsa-mir-4663, hsa-mir-4685, hsa-mir-635, hsa-mir-4779, hsa-mir-4668, hsa-mir-6850, hsa-mir-1302-11, hsa-mir-4651, hsa-mir-623, hsa-mir-3611, hsa-mir-7106, hsa-mir-4444-1, hsa-mir-4441, hsa-mir-4781, hsa-mir-3150a, hsa-mir-550a-1, hsa-mir-191, hsa-mir-4479, hsa-mir-32, hsa-let-7g, hsa-mir-4482, hsa-mir-103a-2, hsa-mir-638,
hsa-mir-6767, hsa-mir-6862-2, hsa-mir-3652, hsa-mir-92a-1, hsa-mir-3160-1, hsa-mir-6770-1, hsa-mir-3614, hsa-mir-561, hsa-mir-762, hsa-mir-1278, hsa-mir-6769a, hsa-mir-5001, hsa-mir-583, hsa-mir-6873, hsa-mir-4422, hsa-mir-2467, hsa-mir-6793, hsa-mir-6797, hsa-mir-4517, hsa-mir-6855, hsa-mir-142, hsa-mir-1236, hsa-mir-548ar, hsa-mir-6816, hsa-let-7d,
hsa-mir-5096
